# HAL

Organism: Homo sapiens
Source: Harmonizome dataset Pathway Commons Protein-Protein Interactions
Set type: interacting protein
Association: protein-protein associations from low-throughput or high-throughput protein-protein interaction data
Measurement: association by data aggregation

histidine ammonia-lyase. Histidine ammonia-lyase is a cytosolic enzyme catalyzing the first reaction in histidine catabolism, the nonoxidative deamination of L-histidine to trans-urocanic acid. Histidine ammonia-lyase defects cause histidinemia which is characterized by increased histidine and histamine and decreased urocanic acid in body fluids. Several transcript variants encoding different isoforms have been found for this gene. [provided by RefSeq, Apr 2012] (NCBI Entrez Gene Database, 3034)

Genes (3):
HNF4A, UBC, HNF1A

Link: http://www.ncbi.nlm.nih.gov/gene/3034
